RASD2 (Homo sapiens): relations recorded in MSigDB transcription factor motif sets

RASD2 has its expression controlled by E2F1; ETS2; FOXO1; MYC; MYOD1; SRF; TCF3.